Organism: Danio rerio
Source: Alliance of Genome Resources disease annotations
Evidence codes: IEA electronic annotation

Associated genes (1):
- cfap300 (cilia and flagella associated protein 300): implicated via orthology, IEA based on CFAP300 (Hsa)

Disease: primary ciliary dyskinesia 38
A primary ciliary dyskinesia characterized by significant loss of both the inner and outer dynein arms, chronic airway disease, recurrent sinopulmonary infections, and laterality defects in about half of patients that has material basis in homozygous or compound heterozygous mutation in the CFAP300 gene on chromosome 11q22.1.
Identifier: DOID:0111852
Synonyms: CFAP300-RELATED CONDITION; CILD38; primary ciliary dyskinesia 38 with or without situs inversus
Parent terms: is a autosomal recessive disease; is a primary ciliary dyskinesia
